# HIR complex

Organism: Homo sapiens
Source: Enrichr library Jensen COMPARTMENTS
Set type: proteins located in a subcellular compartment
Resource: http://compartments.jensenlab.org/

Genes (160):
ACSL4, AFF2, AFMID, AGXT, AHCTF1, ALOX15B, AOC2, AREG, ARF4, ARHGAP18, ARHGEF6, ASF1A, ASF1B, ATAD2B, ATAD5, ATRX, BIVM, BRD1, C11orf58, CABIN1, CAPN1, CBX3, CD300C, CD96, CDAN1,
CDK11A, CDK11B, CEP41, CHAF1A, CHAF1B, CHD1, CHEK2, CHTF18, CLDN5, CLTCL1, CXCL12, DAXX, DBH, DEK, DGCR6, DGCR6L, DNAJA2, DPP4, EGR4, EMSY, ENAM, ENO1, ETNK1, F10, F3,
FAM13A, FAM199X, FNDC5, GDI1, GNB1L, GRB2, GRHL2, GSC2, H1-6, H2AC18, H2AC20, H2BC21, H3-3A, H3-3B, H3C12, H3C3, H3C6, H4C1, H4C11, H4C12, H4C13, H4C14, H4C15, H4C16, H4C2,
H4C3, H4C4, H4C5, H4C6, H4C8, H4C9, HAT1, HDAC10, HDAC2, HGF, HIRIP3, HR, HSA-MIR-328-3P, IARS1, IGF1, IGF1R, IL1RAPL1, INO80B, INS, INSRR, IPO4, IRS1, IRS2, KCNJ4, KCNK1,
LORICRIN, LRWD1, MAFB, MAGEL2, MAT2A, MIS12, MIS18A, MMP15, MRPL40, NAP1L4, NASP, NEUROG2, NF2, NFU1, NHLH1, NISCH, NPY, NSD2, OPHN1, OPTN, OTP, PAOX, PHB1, PNMA3, PNMT,
POLR2J, PPM1D, PPP1CB, PTPN1, PTPN2, PTS, RAB11FIP5, RAD54B, RPL13A, SERPINB4, SHC1, SLBP, SLC25A46, SLC2A4, SMAD9, SNORD13, SPAG17, STAP2, SUFU, SUPT6H, TBCE, TBX1, TH, TNNI2, TNNT3,
TUBA8, UBN1, UBN2, UFD1, UGT1A1, UGT1A6, VCX3A, WNT2, YPEL1, ZNF384
